Disease: congenital myasthenic syndrome 3B
Species: Homo sapiens
Database: Rat Genome Database disease ontology annotations
Description: A congenital myasthenic syndrome characterized by autosomal recessive inheritance of postsynaptic neuromuscular junction defects resulting in rapid decay in endplate current and a failure to reach the threshold for depolarization and early onset progressive muscular weakness that has material basis in homozygous or compound heterozygous mutation in the CHRND gene on chromosome 2q37.
Identifier: DOID:0110665
Synonyms: CMS3B; congenital myasthenic syndrome 3B, fast-channel
Parent terms: is a autosomal recessive disease; is a congenital myasthenic syndrome; is a Congenital Myasthenic Syndrome, Fast-Channel
Evidence codes: IAGP association of genotype and phenotype

Genes annotated directly (1):
- CHRND (cholinergic receptor nicotinic delta subunit): IAGP from ClinVar; IAGP from OMIM; IAGP from ClinVar PMID:11435464; 4 more
